tRNA Aminoacylation
Homo sapiens, Harmonizome dataset Reactome Pathways 2014

The chemical reactions and pathways by which the various amino acids become bonded to their corresponding tRNAs. The most common route for synthesis of aminoacyl tRNA is by the formation of an ester bond between the 3'-hydroxyl group of the most 3' adenosine of the tRNA, usually catalyzed by the cognate aminoacyl-tRNA ligase. A given aminoacyl-tRNA ligase aminoacylates all species of an isoaccepting group of tRNA molecules. (Gene Ontology, GO_0043039)

Link: http://www.reactome.org/PathwayBrowser/#/R-HSA-379724
Set type: pathway

Genes (42):
- FARS2 (phenylalanyl-tRNA synthetase 2, mitochondrial)
- LARS2 (leucyl-tRNA synthetase 2, mitochondrial)
- NARS2 (asparaginyl-tRNA synthetase 2, mitochondrial)
- DARS1 (aspartyl-tRNA synthetase 1)
- DARS2 (aspartyl-tRNA synthetase 2, mitochondrial)
- TARS1 (threonyl-tRNA synthetase 1)
- HARS1 (histidyl-tRNA synthetase 1)
- RARS1 (arginyl-tRNA synthetase 1)
- MARS1 (methionyl-tRNA synthetase 1)
- IARS2 (isoleucyl-tRNA synthetase 2, mitochondrial)
- LARS1 (leucyl-tRNA synthetase 1)
- CARS2 (cysteinyl-tRNA synthetase 2, mitochondrial)
- YARS1 (tyrosyl-tRNA synthetase 1)
- PARS2 (prolyl-tRNA synthetase 2, mitochondrial)
- PPA1 (inorganic pyrophosphatase 1)
- CARS1 (cysteinyl-tRNA synthetase 1)
- VARS1 (valyl-tRNA synthetase 1)
- SARS2 (seryl-tRNA synthetase 2, mitochondrial)
- FARSA (phenylalanyl-tRNA synthetase subunit alpha)
- SARS1 (seryl-tRNA synthetase 1)
- TARS2 (threonyl-tRNA synthetase 2, mitochondrial)
- KARS1 (lysyl-tRNA synthetase 1)
- WARS2 (tryptophanyl tRNA synthetase 2, mitochondrial)
- IARS1 (isoleucyl-tRNA synthetase 1)
- WARS1 (tryptophanyl-tRNA synthetase 1)
- AIMP2 (aminoacyl tRNA synthetase complex interacting multifunctional protein 2)
- EPRS1 (glutamyl-prolyl-tRNA synthetase 1)
- PPA2 (inorganic pyrophosphatase 2)
- AIMP1 (aminoacyl tRNA synthetase complex interacting multifunctional protein 1)
- EEF1E1 (eukaryotic translation elongation factor 1 epsilon 1)
- QARS
- AARS2 (alanyl-tRNA synthetase 2, mitochondrial)
- RARS2 (arginyl-tRNA synthetase 2, mitochondrial)
- AARS1 (alanyl-tRNA synthetase 1)
- NARS1 (asparaginyl-tRNA synthetase 1)
- FARSB (phenylalanyl-tRNA synthetase subunit beta)
- MARS2 (methionyl-tRNA synthetase 2, mitochondrial)
- YARS2 (tyrosyl-tRNA synthetase 2)
- VARS2 (valyl-tRNA synthetase 2, mitochondrial)
- EARS2 (glutamyl-tRNA synthetase 2, mitochondrial)
- HARS2 (histidyl-tRNA synthetase 2, mitochondrial)
- GARS1 (glycyl-tRNA synthetase 1)
